Organism: Homo sapiens
Source: Gene Ontology annotations
Aspect: biological process
Evidence codes: IDA direct assay; IEA electronic annotation

Genes annotated directly (1):
- CD81 (CD81 molecule): involved in, IDA PMID:12796480; IEA

GO term: macrophage fusion
The binding and fusion of a macrophage to one or more other cells to form a multinucleated cell.
Identifier: GO:0034238
Parent terms: is a syncytium formation by cell-cell fusion
